Organism: Homo sapiens
Source: miEAA, miRTarBase mature

microRNAs (2):
- hsa-miR-21-5p
- hsa-miR-133a-3p

microRNA set: SNX30
